# Bardet-Biedl syndrome

Organism: Drosophila melanogaster
Source: Alliance of Genome Resources disease annotations
Evidence codes: IEA electronic annotation

A syndrome that results from mutations in multiple BBS genes affecting cellular cilia structure or function (ciliopathy) resulting in variable presentation and characterized principally by obesity, retinitis pigmentosa, vision loss, polydactyly, mental retardation, hypogonadism, and renal failure in some cases.

Associated genes (11):
- Arl6 (ADP ribosylation factor-like 6): implicated via orthology, IEA based on ARL6 (Hsa), arl-6 (Cel)
- BBS1 (Bardet-Biedl syndrome 1): implicated via orthology, IEA based on BBS1 (Hsa), bbs-1 (Cel), bbs1 (Dre)
- BBS4 (Bardet-Biedl syndrome 4): implicated via orthology, IEA based on bbs-4 (Cel)
- BBS5 (Bardet-Biedl syndrome 5): implicated via orthology, IEA based on BBS5 (Hsa), bbs-5 (Cel)
- BBS8 (Bardet-Biedl syndrome 8): implicated via orthology, IEA based on bbs-8 (Cel); IEA based on TTC8 (Hsa)
- BBS9 (Bardet-Biedl syndrome 9): implicated via orthology, IEA based on BBS9 (Hsa), bbs-9 (Cel)
- CG10874 (uncharacterized protein): implicated via orthology, IEA based on CCDC28B (Hsa)
- CG15923 (uncharacterized protein): implicated via orthology, IEA based on TMEM67 (Hsa)
- dila (dilatory): implicated via orthology, IEA based on cep131 (Dre)
- Mks1 (Meckel syndrome, type 1): implicated via orthology, IEA based on MKS1 (Hsa)
- ssp3 (short spindle 3): implicated, CEA (Df(2L)ED1203|TI{TI}ssp3<M2>) PMID:32527956; CEA (P{KK102697}unspecified) PMID:32527956; CEA (Df(2L)ED1203|TI{TI}ssp3<M3>) PMID:32527956; 4 more

Further genes annotated to more specific terms (6):
CCT5, Oseg2, Cep290, frtz, CG45105, BBIP1

Identifier: DOID:1935
Parent terms: is a autosomal recessive disease; is a ciliopathy; is a hypothalamic disease; is a syndrome
Child terms with annotated genes: Bardet-Biedl syndrome 20 (1); Bardet-Biedl syndrome 1 (3); Bardet-Biedl syndrome 3 (1); Bardet-Biedl syndrome 4 (1); Bardet-Biedl syndrome 5 (1); Bardet-Biedl syndrome 8 (1); Bardet-Biedl syndrome 9 (1); Bardet-Biedl syndrome 10 (1); Bardet-Biedl syndrome 13 (1); Bardet-Biedl syndrome 14 (2); Bardet-Biedl syndrome 15 (1); Bardet-Biedl syndrome 16 (1); Bardet-Biedl syndrome 18 (1)
